neuropeptide hormone activity
Canis lupus familiaris, Gene Ontology annotations

The action characteristic of a neuropeptide hormone, any peptide hormone that acts in the central nervous system. A neuropeptide is any of several types of molecules found in brain tissue, composed of short chains of amino acids; they include endorphins, enkephalins, vasopressin, and others. They are often localized in axon terminals at synapses and are classified as putative neurotransmitters, although some are also hormones.

Identifier: GO:0005184
Synonyms: neurohormone
Parent terms: is a hormone activity; is a neuropeptide activity
Child terms with annotated genes: neurohypophyseal hormone activity (2)
Aspect: molecular function
Evidence codes: IBA biological aspect of ancestor; IEA electronic annotation; ISS sequence or structural similarity

Genes annotated directly (5):
- CCK (cholecystokinin): enables, IEA; IBA
- GAL (galanin and GMAP prepropeptide): enables, IBA; IEA; ISS
- GHRH (growth hormone releasing hormone): enables, IEA; IBA
- VGF (VGF nerve growth factor inducible): enables, IEA; IBA
- VIP (vasoactive intestinal peptide): enables, IEA; IBA; ISS

Genes annotated directly: enables, IEA (5):
ADCYAP1, CARTPT, NPY, NTS, UCN3

Genes annotated directly: enables, IBA; IEA (12):
- AVP (arginine vasopressin)
- PPY (pancreatic polypeptide)
- LOC119868797 (galanin peptides-like)
- PYY (peptide YY)
- GRP (gastrin releasing peptide)
- ASIP (agouti signaling protein)
- QRFP (pyroglutamylated RFamide peptide)
- NMB (neuromedin B)
- PRLH (prolactin releasing hormone)
- HCRT (hypocretin neuropeptide precursor)
- OXT (oxytocin/neurophysin I prepropeptide)
- AGRP (agouti related neuropeptide)
